Relations of Homo sapiens GGA1 in curated interaction databases, through Pathway Commons

GGA1 interacts with ADRA2B (BioGRID) [PMID 27901063]; AIDA (BioGRID) [PMID 35831314]; AKT2 (BioGRID) [PMID 26344197]; AP1AR (BIND/HPRD) [PMID 15775984]; AP1G1 (BioGRID) [PMID 12215646, 14973137]; APP (IntAct/BioGRID) [PMID 17151287, 32814053]; ARF1 (IntAct/BioGRID/HPRD) [PMID 10747089, 11950392, 12636914, 12679809, 15143060, 21198641]; ARF3 (BIND/BioGRID) [PMID 10749927, 11124697, 11950392, 12221117, 14690499, 35844135]; ARF5 (BioGRID) [PMID 11950392]; ARF6 (IntAct/BioGRID) [PMID 11950392, 21198641, 22522702, 23603394]; ATG9A (BioGRID) [PMID 34369648]; ATXN7L1 (BioGRID) [PMID 32296183]; BACE1 (BIND/IntAct/BioGRID) [PMID 14567678, 15117318, 15466887, 15886016, 26053850]; BACE2 (BioGRID) [PMID 12135764]; BAG3 (BioGRID) [PMID 23824909]; BCAR1 (BioGRID) [PMID 33001583]; BICD1 (BioGRID) [PMID 28718761]; BIN1 (IntAct) [PMID 37100772]; C1orf216 (IntAct/BioGRID) [PMID 25416956, 32296183]; CCDC91 (IntAct/BioGRID/HPRD) [PMID 12808037, 12858163, 17596511, 28514442, 33961781]; CDKL3 (IntAct/BioGRID) [PMID 21988832]; CDKN2A (BioGRID) [PMID 11792819]; CDV3 (BioGRID) [PMID 35831314]; CENPH (IntAct/BioGRID) [PMID 28514442]; CEP44 (IntAct/BioGRID) [PMID 28514442, 33961781].
GGA1 interacts with CEP72 (IntAct/BioGRID) [PMID 28514442, 33961781]; CFTR (IntAct) [PMID 35156780, 36012204]; CLCN3 (IntAct/BioGRID) [PMID 28514442, 33961781]; CLINT1 (BioGRID) [PMID 17506864]; CLTA (BioGRID) [PMID 34079125]; CLTB (BioGRID) [PMID 34079125]; CLTC (BioGRID/HPRD) [PMID 11301005, 17052248, 17344219, 17506864]; CSNK2A1 (BioGRID) [PMID 12060753]; CUL4A (BioGRID) [PMID 30945288]; DGCR6L (IntAct/BioGRID) [PMID 32296183]; DHX15 (BioGRID) [PMID 26344197]; DNAJC13 (BioGRID) [PMID 33961781]; DNM2 (BioGRID) [PMID 26344197]; DTNB (IntAct/BioGRID) [PMID 25416956, 32296183]; DTNBP1 (IntAct/BioGRID) [PMID 28514442, 33961781]; E2F5 (IntAct/BioGRID) [PMID 28514442, 33961781]; ECHDC1 (IntAct/BioGRID) [PMID 27173435]; EGFR (BioGRID) [PMID 29358589]; EIF4EBP1 (BioGRID) [PMID 26344197]; EPOR (IntAct) [PMID 27901063]; EXOC4 (IntAct/BioGRID) [PMID 28514442, 33961781]; EXOC5 (BioGRID) [PMID 33961781]; F8 (IntAct/BioGRID) [PMID 21988832]; FAAP100 (IntAct/BioGRID) [PMID 28514442]; FGFR1 (IntAct/BioGRID) [PMID 35384245].
GGA1 interacts with FGFR4 (IntAct/BioGRID) [PMID 35384245]; FLNB (BioGRID) [PMID 26344197]; GGA2 (IntAct/BioGRID) [PMID 14638859, 28514442, 33961781]; GGA3 (IntAct/BioGRID) [PMID 14638859]; GIPC1 (BioGRID) [PMID 26344197]; GTPBP4 (IntAct) [PMID 37219487]; GTSE1 (IntAct) [PMID 37219487]; HAUS8 (BioGRID) [PMID 33961781]; HGS (IntAct) [PMID 15611048]; IARS2 (BioGRID) [PMID 35831314]; IGF2R (BIND/IntAct/BioGRID/HPRD) [PMID 11387475, 11390366, 11859375, 11859376, 12060753, 14567678 and 3 more]; ING5 (IntAct/BioGRID) [PMID 32296183]; JPH3 (IntAct) [PMID 32814053]; JUN (IntAct) [PMID 37219487]; KCNJ2 (IntAct) [PMID 32541000]; LIX1L (BioGRID) [PMID 26344197]; LRP10 (IntAct/BioGRID) [PMID 28514442, 33961781]; LRP3 (IntAct/BioGRID/HPRD) [PMID 11390366]; LRP8 (IntAct) [PMID 32814053]; M6PR (IntAct/BioGRID/HPRD) [PMID 11387475, 15044437]; MAP1A (BioGRID) [PMID 10747088]; MAP1S (IntAct/BioGRID) [PMID 28514442, 33961781]; MON2 (IntAct/BioGRID) [PMID 18418388]; NDE1 (BioGRID) [PMID 33961781]; NECAP2 (BioGRID) [PMID 14665628].
GGA1 interacts with NPM1 (IntAct) [PMID 37219487]; NTRK1 (BioGRID) [PMID 26446845]; PCCA (BioGRID) [PMID 35831314]; PPP2CA (BioGRID) [PMID 12578827]; PRKCD (BioGRID) [PMID 35831314]; PSMD4 (BioGRID) [PMID 33961781]; RAB4A (BioGRID) [PMID 34079125]; RAB5A (BioGRID) [PMID 34079125]; RABEP1 (BIND/IntAct/BioGRID/HPRD) [PMID 10747088, 12505986, 14636058, 14637142, 14665628, 15143060 and 3 more]; RABEPK (BioGRID) [PMID 26344197]; RABGAP1 (IntAct/BioGRID) [PMID 28514442, 33961781]; RABGAP1L (IntAct/BioGRID) [PMID 28514442, 33961781]; RABGEF1 (BioGRID/HPRD) [PMID 12505986, 15143060]; RAD51AP1 (HPRD) [PMID 14665628]; RNF11 (BIND/IntAct/BioGRID/HPRD) [PMID 15231748, 20676133, 25195858, 37219487]; RPS27A (HPRD) [PMID 15143060]; SLC38A7 (IntAct/BioGRID) [PMID 28514442, 33961781]; SMAD3 (BIND/IntAct/BioGRID/HPRD) [PMID 15231748]; SMAP2 (BioGRID) [PMID 29395067]; SNAP47 (IntAct/BioGRID) [PMID 27173435]; SORL1 (IntAct/BioGRID/HPRD) [PMID 11821067, 17855360, 20015111, 26053850, 30679749]; SORT1 (IntAct/BioGRID/HPRD) [PMID 11390366, 11821067, 11859376, 20015111, 20676133]; STAB1 (BioGRID) [PMID 15345724]; STAM (BioGRID) [PMID 26344197]; SYNRG (IntAct/BioGRID/HPRD) [PMID 10747088, 10814529, 12858163, 17506864].
GGA1 interacts with TAF1 (BIND) [PMID 12808131]; TFDP1 (IntAct/BioGRID) [PMID 28514442, 33961781]; TGOLN2 (IntAct/BioGRID) [PMID 29568061]; TIPARP (BioGRID) [PMID 35439318]; TMEM17 (IntAct/BioGRID) [PMID 26638075]; TMEM59 (BioGRID) [PMID 33961781]; TMEM9 (BioGRID) [PMID 33961781]; TMEM9B (IntAct/BioGRID) [PMID 28514442, 33961781]; TOLLIP (BioGRID) [PMID 15047686]; TOM1L1 (BioGRID) [PMID 35831314]; TOMM34 (BioGRID) [PMID 35831314]; TOP3B (BioGRID) [PMID 35748872]; TP53 (IntAct) [PMID 37219487]; TRIM25 (BioGRID) [PMID 29117863]; TRIM67 (BioGRID) [PMID 36215168]; TSG101 (IntAct/BioGRID/HPRD) [PMID 15143060]; UBA52 (HPRD) [PMID 15143060]; UBB (IntAct/HPRD) [PMID 15143060]; UBC (BioGRID/HPRD) [PMID 14660606, 15143060, 17494868, 19285159]; VCP (BioGRID) [PMID 23383273]; VPS18 (BioGRID) [PMID 16996030]; WASHC3 (IntAct/BioGRID) [PMID 28514442, 33961781]; XPNPEP3 (BioGRID) [PMID 35831314].